ZNF148 (Homo sapiens): relations recorded in curated interaction databases

ZNF148 interacts with ACTR5 (IntAct/BioGRID) [PMID 26496610]; AIM2 (IntAct/BioGRID) [PMID 25665578]; APEX1 (BioGRID) [PMID 34079125]; AR (IntAct/BioGRID) [PMID 33640491]; ATM (BioGRID) [PMID 16952553]; AURKB (BioGRID) [PMID 31586073]; BCOR (IntAct/BioGRID) [PMID 27505670]; BRCA1 (BioGRID) [PMID 34591612]; BRD1 (BioGRID) [PMID 31753913]; BRD3 (BioGRID) [PMID 30554943]; CAVIN1 (BioGRID/HPRD) [PMID 10727401]; CBX3 (BioGRID) [PMID 34079125]; CDKN1A (BioGRID) [PMID 16952553]; CENPA (BioGRID) [PMID 34079125]; CEP63 (IntAct/BioGRID) [PMID 32296183]; CEP70 (IntAct/BioGRID) [PMID 25416956]; CIC (BioGRID) [PMID 29844126]; CLK1 (BioGRID) [PMID 26167880]; COIL (BioGRID) [PMID 34079125]; CPSF1 (BioGRID) [PMID 29395067]; CUL3 (BioGRID) [PMID 35563538]; DEUP1 (IntAct/BioGRID) [PMID 25416956]; DNAJB1 (BioGRID) [PMID 33957083]; DOT1L (BioGRID) [PMID 35850772]; DTX2 (BioGRID) [PMID 35198878].
ZNF148 interacts with E2F3 (IntAct) [PMID 22157815]; ELAVL1 (BioGRID) [PMID 19322201]; ELF1 (IntAct/BioGRID) [PMID 35140242]; ELF2 (IntAct/BioGRID) [PMID 35140242]; ELF4 (IntAct/BioGRID) [PMID 35140242]; ELK3 (IntAct/BioGRID) [PMID 35140242]; EN1 (IntAct/BioGRID) [PMID 35140242]; EP300 (BioGRID/HPRD) [PMID 10899165, 21828133]; ERG (IntAct/BioGRID) [PMID 35140242]; ESR2 (BioGRID) [PMID 29509190]; ETV3 (IntAct/BioGRID) [PMID 35140242]; EZH2 (BioGRID) [PMID 27634302]; FEV (IntAct/BioGRID) [PMID 35140242]; FOXJ2 (IntAct/BioGRID) [PMID 25609649]; GLRX3 (IntAct/BioGRID) [PMID 25416956]; GORASP2 (IntAct/BioGRID) [PMID 25416956, 32296183]; GRHL1 (IntAct) [PMID 35013237]; H2BC10 (BioGRID) [PMID 34079125]; H2BC4 (BioGRID) [PMID 34079125]; H2BC6 (BioGRID) [PMID 34079125]; H2BC7 (BioGRID) [PMID 34079125]; H2BC8 (BioGRID) [PMID 34079125]; H3-3A (BioGRID) [PMID 36089195]; H3-3B (BioGRID) [PMID 36089195]; H3C1 (BioGRID) [PMID 36089195].
ZNF148 interacts with H3C10 (BioGRID) [PMID 36089195]; H3C11 (BioGRID) [PMID 36089195]; H3C12 (BioGRID) [PMID 36089195]; H3C2 (BioGRID) [PMID 36089195]; H3C3 (BioGRID) [PMID 36089195]; H3C4 (BioGRID) [PMID 36089195]; H3C6 (BioGRID) [PMID 36089195]; H3C7 (BioGRID) [PMID 36089195]; H3C8 (BioGRID) [PMID 36089195]; H4C1 (BioGRID) [PMID 30804502]; H4C11 (BioGRID) [PMID 30804502]; H4C12 (BioGRID) [PMID 30804502]; H4C13 (BioGRID) [PMID 30804502]; H4C14 (BioGRID) [PMID 30804502]; H4C15 (BioGRID) [PMID 30804502]; H4C16 (BioGRID) [PMID 30804502]; H4C2 (BioGRID) [PMID 30804502]; H4C3 (BioGRID) [PMID 30804502]; H4C4 (BioGRID) [PMID 30804502]; H4C5 (BioGRID) [PMID 30804502]; H4C6 (BioGRID) [PMID 30804502]; H4C8 (BioGRID) [PMID 30804502]; H4C9 (BioGRID) [PMID 30804502]; HDAC1 (BioGRID) [PMID 17663720]; HDAC3 (IntAct/BioGRID) [PMID 19583777].
ZNF148 interacts with HDAC4 (IntAct) [PMID 19583777]; HNF4A (IntAct/BioGRID) [PMID 35140242]; IFI16 (BioGRID) [PMID 31665637]; IL16 (IntAct/BioGRID) [PMID 28514442, 33961781]; JADE1 (IntAct/BioGRID) [PMID 32296183]; KAT2A (BioGRID) [PMID 21828133]; KLF12 (IntAct/BioGRID) [PMID 35140242]; KLF15 (IntAct/BioGRID) [PMID 35016035, 35140242]; KLF16 (IntAct/BioGRID) [PMID 35140242]; KLF3 (IntAct/BioGRID) [PMID 35140242]; KLF5 (IntAct/BioGRID) [PMID 35140242]; KLF8 (IntAct/BioGRID) [PMID 35140242]; KLF9 (IntAct/BioGRID) [PMID 35140242]; KPNA1 (BioGRID) [PMID 33961781, 35271311]; KRT31 (IntAct/BioGRID) [PMID 25416956]; KRT34 (IntAct/BioGRID) [PMID 32296183]; LMNA (BioGRID) [PMID 34079125]; LNX1 (IntAct/BioGRID) [PMID 32296183]; LNX2 (IntAct/BioGRID) [PMID 27107012]; MDC1 (IntAct/BioGRID) [PMID 29656893]; MECOM (BioGRID) [PMID 23858473]; MEN1 (BioGRID) [PMID 35850772]; MKI67 (IntAct/BioGRID) [PMID 26949251]; MYB (IntAct/BioGRID) [PMID 35140242]; MYC (BioGRID) [PMID 30415952].
ZNF148 interacts with NAA40 (BioGRID) [PMID 33916271]; NDOR1 (BioGRID) [PMID 33961781]; NFATC2 (BioGRID) [PMID 27637333]; NFIA (IntAct/BioGRID) [PMID 35140242]; NFIB (IntAct/BioGRID) [PMID 35140242]; NFIC (IntAct/BioGRID) [PMID 35140242]; NFIX (IntAct/BioGRID) [PMID 35140242]; NOC4L (BioGRID) [PMID 22939629]; NR2C2 (BioGRID) [PMID 30463901]; NUP50 (BioGRID) [PMID 34079125]; NUTM2F (IntAct/BioGRID) [PMID 25416956, 31515488, 32296183]; PARP1 (BioGRID) [PMID 34079125]; PAX6 (IntAct/BioGRID) [PMID 35140242]; PCGF1 (IntAct/BioGRID) [PMID 27505670]; PDIA3 (IntAct/BioGRID) [PMID 30021884]; PFDN5 (IntAct/BioGRID) [PMID 32296183]; PHAX (BioGRID) [PMID 35271311]; PLEKHA4 (BioGRID) [PMID 31091453]; PLEKHG4 (IntAct/BioGRID) [PMID 32296183]; PML (BioGRID) [PMID 34795231]; PNMA1 (IntAct/BioGRID) [PMID 32296183]; POU6F2 (IntAct/BioGRID) [PMID 32296183]; PYHIN1 (IntAct/BioGRID) [PMID 25665578]; RABIF (BioGRID) [PMID 35271311]; RECQL4 (BioGRID) [PMID 29229926].
ZNF148 interacts with RIGI (BioGRID) [PMID 32513696]; RXRG (IntAct) [PMID 20195357]; RYBP (IntAct) [PMID 34316702]; SEC24C (BioGRID) [PMID 35831314]; SIAH1 (IntAct/BioGRID) [PMID 25416956]; SOX2 (BioGRID) [PMID 28794006]; SP1 (BioGRID) [PMID 10899165]; SP7 (IntAct/BioGRID) [PMID 35140242]; STAT3 (HPRD) [PMID 14712222]; SUZ12 (BioGRID) [PMID 27634302]; TBXT (IntAct/BioGRID) [PMID 35140242]; TDRKH (BioGRID) [PMID 33961781]; TEAD1 (IntAct/BioGRID) [PMID 35140242]; TERF2IP (BioGRID) [PMID 34079125]; TIPARP (BioGRID) [PMID 35439318]; TLK2 (IntAct) [PMID 33323470]; TP53 (BioGRID/HPRD) [PMID 11416144]; TRIM10 (IntAct/BioGRID) [PMID 25416956]; TRIM25 (BioGRID) [PMID 29117863]; TRRAP (BioGRID) [PMID 21828133]; UBC (BioGRID) [PMID 23314748]; USP54 (IntAct/BioGRID) [PMID 32296183]; VIM (IntAct/BioGRID) [PMID 30021884]; VIRMA (BioGRID) [PMID 29507755]; ZMYND12 (IntAct/BioGRID) [PMID 32296183].
ZNF148 interacts with ZNF316 (BioGRID) [PMID 22939629]; ZNF330 (BioGRID) [PMID 34079125]; ZRANB1 (BioGRID) [PMID 35944360].